# ZBTB38 human tf ARCHS4 coexpression

Organism: Homo sapiens
Source: Enrichr library ARCHS4 TFs Coexp
Set type: genes whose expression correlates most with the named gene across public RNA-seq samples
Resource: http://amp.pharm.mssm.edu/archs4

Genes (299):
AC090094.1, ACTR3, ADAM9, AFF4, AGPAT3, AHNAK, AHNAK2, AKAP11, AKAP13, ALDH1L2, ANKRD33B, ANO6, ANXA4, ANXA6, APOL6, ARFGEF2, ARHGAP10, ARHGEF12, ARHGEF28, ARSJ, ASH1L, ASPH, ATL3, ATP11B, ATP13A3,
ATP2B4, ATP8B1, ATP8B2, ATXN1, BCAR3, BCL2, BIVM-ERCC5, BLTP1, BMAL2, BMPR2, BPNT2, BTBD1, BTLA, BTN2A3P, C3orf52, CABLES1, CALU, CAMSAP2, CAPN2, CAST, CAV1, CAV2, CAVIN1, CCDC50, CD109,
CD59, CDC50A, CDCA4P1, CDV3, CEP350, CLIC4, CLIP4, CLMP, CLPTM1L, CLTC, CMPK1, CPD, CREB3L2, CRIM1, CSRP1, CTHRC1, CYBRD1, DCBLD2, DDR2, DLG1, DMXL1, DNAJC10, DNAJC13, DOCK9, DPP4,
DPY19L1, DST, DUSP5, ECPAS, EDEM1, EDEM3, EFCAB14, EFR3A, EIF2AK2, EIF2AK3, ELK4, ELL2, ENDOD1, EPG5, EPS15, EPS8, ERAP1, ERBIN, ERGIC1, ERN1, EVC, EXT1, FAM114A1, FAM3C, FAS,
FAT1, FBN1, FKBP9, FN1, FNDC3B, FRMD6, FZD6, GALNT10, GAS6, GBE1, GCSAM, GLS, GNG12, GPR15, GPRC5D, GREM1, HDLBP, HEG1, HIC1, HIVEP2, HSP90B1, IBTK, IGLC1, IGLL5, IGLV2-11,
IGLV2-14, IKZF2, IL1R1, IL21R, IL6ST, IQGAP1, IRF4, ITGA3, ITGA8, ITGAV, ITGB1, ITGB7, ITPR3, ITPRIPL2, JCAD, KANK2, KCNK1, KCNMA1, KCTD9, KDELR3, KIAA1217, KIF13A, KLF9, KPNA4, LAMA4,
LAMB1, LAMC1, LGALS1, LIMA1, LIMD1, LMAN1, LMO7, LNPEP, LPGAT1, LPP, LRP1, LTBP2, LY75, MACF1, MAN1A1, MAN2A1, MAP4, MBD2, MBNL1, MBNL2, MCFD2, MED13, MET, MFSD6, MGAT5,
MICAL2, MMP2, MYH9, MYLK, MYO1C, MYO1D, MYO1E, MYOF, NEK6, NEK7, NFAT5, NFE2L1, NOMO2, NR1D2, NR3C1, NR3C2, NT5E, OSBPL3, OSMR, PALM2AKAP2, PARVA, PBXIP1, PCGF5, PDGFRB, PLD1,
PLOD2, PPFIBP1, PPP1R16B, PRKD3, PRRX1, PTPRK, PTPRM, PURA, RAB11FIP5, RAB30, RALGAPB, RASSF8, RFTN1, RHOQ, ROCK2, RP11-206F17.2, RRBP1, SAMD12, SAMD4A, SASH1, SCARB2, SCNN1B, SEC23A, SEC24A, SEC24D,
SEC61A1, SECISBP2L, SEL1L, SEMA4A, SEMA7A, SERINC3, SETD7, SGMS2, SH3D19, SH3PXD2A, SLC30A1, SLC35D1, SLC35F5, SLC41A2, SLFN5, SLK, SLMAP, SMARCA2, SNED1, SNX19, SNX25, SNX9, SPOCK1, SPTAN1, SPTBN1,
SSH1, SSR3, STARD13, STAT1, STK38L, STXBP5, SWAP70, SYNE1, SYNJ2, TACC1, TEAD1, TGFA, TGFBR2, TGOLN2, THBS1, THBS2, TIMP2, TM9SF3, TMEM214, TMOD3, TMTC1, TNFRSF13B, TNFRSF17, TNS3, TPM4,
TRAF3, TRAM1, TRAM2, TRIO, TRIP12, TWSG1, TXNDC11, UBE2J1, UBE3C, UGGT1, UHMK1, USP34, USP53, VCPIP1, VEGFC, VPS13C, VPS13D, WSB2, ZBED6, ZFP91, ZHX3, ZMAT3, ZNF740, ZZEF1
